Gene class: Elevated expression in hippocampal CA4 (brain cell type)
Species: Homo sapiens
Database: Human Protein Atlas

Genes (143):
- RESP18 (regulated endocrine specific protein 18): (cell type enhanced, 8.4 nCPM)
- STC2 (stanniocalcin 2): (cell type enhanced, 2.6 nCPM)
- NEUROD6 (neuronal differentiation 6): (cell type enhanced, 180.7 nCPM)
- ADRA1D (adrenoceptor alpha 1D): (group enriched, 8.7 nCPM)
- DUSP4 (dual specificity phosphatase 4): (cell type enhanced, 49.7 nCPM)
- ZWINT (ZW10 interacting kinetochore protein): (cell type enhanced, 5.1 nCPM)
- COPS9 (COP9 signalosome subunit 9): (cell type enhanced, 179.6 nCPM)
- OLFML2B (olfactomedin like 2B): (group enriched, 23.4 nCPM)
- ZNF99 (zinc finger protein 99): (cell type enhanced, 7.9 nCPM)
- NEUROG2 (neurogenin 2): (cell type enhanced, 4.2 nCPM)
- TRHDE (thyrotropin releasing hormone degrading enzyme): (cell type enhanced, 1752.3 nCPM)
- YBX2 (Y-box binding protein 2): (cell type enhanced, 6.0 nCPM)
- SERPINB13 (serpin family B member 13): (cell type enhanced, 4.3 nCPM)
- MORC1 (MORC family CW-type zinc finger 1): (group enriched, 93.9 nCPM)
- TNNI3 (troponin I3, cardiac type): (group enriched, 4.7 nCPM)
- LCN1 (lipocalin 1): (cell type enhanced, 2.7 nCPM)
- FCRLB (Fc receptor like B): (cell type enhanced, 6.3 nCPM)
- AVPR1A (arginine vasopressin receptor 1A): (group enriched, 3.3 nCPM)
- CSRP3 (cysteine and glycine rich protein 3): (cell type enhanced, 1.1 nCPM)
- AFF2 (ALF transcription elongation factor 2): (cell type enhanced, 499.4 nCPM)
- CARTPT (CART prepropeptide): (group enriched, 269.3 nCPM)
- SNCG (synuclein gamma): (cell type enhanced, 290.1 nCPM)
- ARC (activity regulated cytoskeleton associated protein): (cell type enhanced, 25.4 nCPM)
- AFP (alpha fetoprotein): (cell type enhanced, 1.1 nCPM)
- NEK2 (NIMA related kinase 2): (cell type enhanced, 2.6 nCPM)
- PLA2G12B (phospholipase A2 group XIIB): (cell type enhanced, 1.3 nCPM)
- KREMEN2 (kringle containing transmembrane protein 2): (cell type enriched, 13.4 nCPM)
- TACR2 (tachykinin receptor 2): (cell type enhanced, 1.9 nCPM)
- RAP2B (RAP2B, member of RAS oncogene family): (cell type enhanced, 82.9 nCPM)
- STUM (stum, mechanosensory transduction mediator homolog): (cell type enhanced, 151.8 nCPM)
- KLHL34 (kelch like family member 34): (cell type enhanced, 20.6 nCPM)
- CNIH2 (cornichon family AMPA receptor auxiliary protein 2): (cell type enhanced, 130.2 nCPM)
- NRIP3 (nuclear receptor interacting protein 3): (cell type enhanced, 204.8 nCPM)
- EPHA5 (EPH receptor A5): (cell type enhanced, 930.6 nCPM)
- ABCA13 (ATP binding cassette subfamily A member 13): (cell type enhanced, 97.4 nCPM)
- ULBP1 (UL16 binding protein 1): (cell type enhanced, 2.7 nCPM)
- SLCO4C1 (solute carrier organic anion transporter family member 4C1): (cell type enhanced, 34.3 nCPM)
- KCNG3 (potassium voltage-gated channel modifier subfamily G member 3): (cell type enhanced, 88.1 nCPM)
- SNTG2 (syntrophin gamma 2): (cell type enhanced, 303.9 nCPM)
- BBLN (bublin coiled coil protein): (cell type enhanced, 346.6 nCPM)
- PWWP3B (PWWP domain containing 3B): (cell type enhanced, 75.8 nCPM)
- PKP2 (plakophilin 2): (group enriched, 66.0 nCPM)
- SPACA1 (sperm acrosome associated 1): (cell type enhanced, 2.3 nCPM)
- ZNF729 (zinc finger protein 729): (cell type enhanced, 2.6 nCPM)
- STAB2 (stabilin 2): (cell type enhanced, 16.1 nCPM)
- APOBEC3A (apolipoprotein B mRNA editing enzyme catalytic subunit 3A): (group enriched, 7.4 nCPM)
- EGF (epidermal growth factor): (cell type enhanced, 46.4 nCPM)
- MSC (musculin): (cell type enhanced, 7.0 nCPM)
- MUC17 (mucin 17, cell surface associated): (cell type enhanced, 2.9 nCPM)
- BHMT (betaine--homocysteine S-methyltransferase): (cell type enriched, 58.5 nCPM)
- FAM241A (family with sequence similarity 241 member A): (cell type enhanced, 155.2 nCPM)
- B3GAT2 (beta-1,3-glucuronyltransferase 2): (cell type enhanced, 301.8 nCPM)
- F12 (coagulation factor XII): (cell type enhanced, 19.9 nCPM)
- KLK7 (kallikrein related peptidase 7): (cell type enhanced, 18.6 nCPM)
- LYPD8 (LY6/PLAUR domain containing 8): (cell type enhanced, 1.7 nCPM)
- ZDHHC23 (zDHHC palmitoyltransferase 23): (cell type enhanced, 80.3 nCPM)
- SLC2A14 (solute carrier family 2 member 14): (cell type enhanced, 19.3 nCPM)
- NKAIN3 (sodium/potassium transporting ATPase interacting 3): (cell type enhanced, 1732.6 nCPM)
- IQCJ (IQ motif containing J): (cell type enhanced, 470.9 nCPM)
- CLSTN2 (calsyntenin 2): (cell type enhanced, 2121.8 nCPM)
- ZNF728 (zinc finger protein 728): (cell type enhanced, 10.3 nCPM)
- GHSR (growth hormone secretagogue receptor): (cell type enhanced, 7.2 nCPM)
- TEKTL1 (tektin like 1): (cell type enhanced, 1.8 nCPM)
- PTX3 (pentraxin 3): (cell type enhanced, 5.2 nCPM)
- LHX2 (LIM homeobox 2): (group enriched, 82.9 nCPM)
- ACVR1C (activin A receptor type 1C): (cell type enhanced, 120.1 nCPM)
- WNK4 (WNK lysine deficient protein kinase 4): (group enriched, 15.2 nCPM)
- NEUROG3 (neurogenin 3): (group enriched, 6.9 nCPM)
- PLA2G3 (phospholipase A2 group III): (group enriched, 1.6 nCPM)
- ENC1 (ectodermal-neural cortex 1): (cell type enhanced, 479.3 nCPM)
- CDRT15L2 (CMT1A duplicated region transcript 15 like 2): (cell type enhanced, 1.2 nCPM)
- RASL11A (RAS like family 11 member A): (group enriched, 30.5 nCPM)
- EPHA4 (EPH receptor A4): (cell type enhanced, 1112.5 nCPM)
- SHISA6 (shisa family member 6): (cell type enhanced, 1756.1 nCPM)
- CARMIL2 (capping protein regulator and myosin 1 linker 2): (cell type enhanced, 73.8 nCPM)
- KCNG2 (potassium voltage-gated channel modifier subfamily G member 2): (cell type enhanced, 41.5 nCPM)
- GAL (galanin and GMAP prepropeptide): (cell type enhanced, 23.5 nCPM)
- MYBPHL (myosin binding protein H like): (cell type enhanced, 12.6 nCPM)
- GRIA1 (glutamate ionotropic receptor AMPA type subunit 1): (cell type enhanced, 4632.2 nCPM)
- OSR1 (odd-skipped related transcription factor 1): (cell type enhanced, 8.3 nCPM)
- PCDH20 (protocadherin 20): (cell type enhanced, 66.8 nCPM)
- WNT2 (Wnt family member 2): (group enriched, 5.7 nCPM)
- ANKRD33B (ankyrin repeat domain 33B): (cell type enhanced, 292.6 nCPM)
- LCN15 (lipocalin 15): (cell type enhanced, 2.7 nCPM)
- CAGE1 (cancer antigen 1): (cell type enhanced, 4.8 nCPM)
- SLC24A3 (solute carrier family 24 member 3): (cell type enhanced, 1388.7 nCPM)
- ESCO2 (establishment of sister chromatid cohesion N-acetyltransferase 2): (cell type enhanced, 5.0 nCPM)
- FGF5 (fibroblast growth factor 5): (cell type enhanced, 103.2 nCPM)
- HYCC1 (hyccin PI4KA lipid kinase complex subunit 1): (cell type enhanced, 324.2 nCPM)
- ULBP3 (UL16 binding protein 3): (cell type enhanced, 5.6 nCPM)
- CPNE4 (copine 4): (cell type enhanced, 1403.7 nCPM)
- PAGE4 (PAGE family member 4): (cell type enhanced, 1.2 nCPM)
- PRDM8 (PR/SET domain 8): (cell type enhanced, 174.0 nCPM)
- CNFN (cornifelin): (cell type enhanced, 4.7 nCPM)
- LCN8 (lipocalin 8): (group enriched, 3.4 nCPM)
- ZNF208 (zinc finger protein 208): (cell type enhanced, 98.2 nCPM)
- TIPE3 (TNF alpha induced protein 8 like 3): (cell type enhanced, 64.3 nCPM)
- LMO4 (LIM domain only 4): (cell type enhanced, 374.6 nCPM)
- DPF3 (double PHD fingers 3): (cell type enhanced, 365.3 nCPM)
- HOPX (HOP homeobox): (cell type enhanced, 296.1 nCPM)
- TMEM215 (transmembrane protein 215): (cell type enhanced, 13.8 nCPM)
- TMT1B (thiol methyltransferase 1B): (cell type enhanced, 11.0 nCPM)
- OTOG (otogelin): (cell type enhanced, 3.1 nCPM)
- RPGRIP1 (RPGR interacting protein 1): (group enriched, 3.3 nCPM)
- EYS (EGF-like photoreceptor maintenance factor): (cell type enhanced, 421.3 nCPM)
- CHST13 (carbohydrate sulfotransferase 13): (cell type enhanced, 1.5 nCPM)
- NECTIN3 (nectin cell adhesion molecule 3): (cell type enhanced, 355.0 nCPM)
- FKBP1B (FKBP prolyl isomerase 1B): (cell type enhanced, 39.6 nCPM)
- CTXND1 (cortexin domain containing 1): (cell type enhanced, 199.8 nCPM)
- NRP1 (neuropilin 1): (cell type enhanced, 1340.3 nCPM)
- PLA2G4E (phospholipase A2 group IVE): (cell type enhanced, 3.7 nCPM)
- VSTM1 (V-set and transmembrane domain containing 1): (cell type enhanced, 2.4 nCPM)
- TSPAN18 (tetraspanin 18): (cell type enhanced, 214.2 nCPM)
- SDK1 (sidekick cell adhesion molecule 1): (cell type enhanced, 1871.2 nCPM)
- ACP4 (acid phosphatase 4): (cell type enhanced, 1.5 nCPM)
- EMX1 (empty spiracles homeobox 1): (cell type enhanced, 22.0 nCPM)
- GLTPD2 (glycolipid transfer protein domain containing 2): (cell type enhanced, 1.0 nCPM)
- ZNF676 (zinc finger protein 676): (cell type enhanced, 53.2 nCPM)
- SLC9A2 (solute carrier family 9 member A2): (cell type enhanced, 53.0 nCPM)
- ZNF556 (zinc finger protein 556): (group enriched, 6.2 nCPM)
- TG (thyroglobulin): (cell type enhanced, 73.9 nCPM)
- RSPO3 (R-spondin 3): (cell type enhanced, 115.0 nCPM)
- SUSD4 (sushi domain containing 4): (cell type enhanced, 722.3 nCPM)
- HNF1B (HNF1 homeobox B): (cell type enhanced, 1.5 nCPM)
- HPCA (hippocalcin): (cell type enhanced, 294.8 nCPM)
- LBHD2 (LBH domain containing 2): (group enriched, 6.9 nCPM)
- MYPN (myopalladin): (cell type enriched, 25.8 nCPM)
- DCC (DCC netrin 1 receptor): (cell type enhanced, 3187.4 nCPM)
- PRSS12 (serine protease 12): (cell type enhanced, 118.5 nCPM)
- PPM1E (protein phosphatase, Mg2+/Mn2+ dependent 1E): (cell type enhanced, 1649.8 nCPM)
- CLMB (calcimembrin): (cell type enhanced, 31.0 nCPM)
- G6PC2 (glucose-6-phosphatase catalytic subunit 2): (cell type enhanced, 2.6 nCPM)
- BPIFA2 (BPI fold containing family A member 2): (cell type enhanced, 1.5 nCPM)
- AMN (amnion associated transmembrane protein): (cell type enhanced, 5.7 nCPM)
- USH1C (USH1 protein network component harmonin): (cell type enhanced, 30.0 nCPM)
- RTP1 (receptor transporter protein 1): (cell type enhanced, 5.6 nCPM)
- DCSTAMP (dendrocyte expressed seven transmembrane protein): (group enriched, 8.1 nCPM)
- AHRR (aryl hydrocarbon receptor repressor): (cell type enhanced, 63.5 nCPM)
- GUCA1C (guanylate cyclase activator 1C): (group enriched, 27.0 nCPM)
- DUSP19 (dual specificity phosphatase 19): (cell type enhanced, 49.6 nCPM)
- MAS1 (MAS1 proto-oncogene, G protein-coupled receptor): (cell type enhanced, 21.4 nCPM)
- BCO1 (beta-carotene oxygenase 1): (cell type enhanced, 71.1 nCPM)
- C5orf52 (chromosome 5 open reading frame 52): (cell type enhanced, 1.7 nCPM)
